regulation of dendrite development (GO:0050773)
Danio rerio, FishEnrichr library GO Biological Process GeneRIF

Set type: genes linked to the term through PubMed papers that mention both

Genes (11):
- bdnf (brain derived neurotrophic factor)
- elavl4 (ELAV like RNA binding protein 4)
- foxp2 (forkhead box P2)
- gemin2 (gem nuclear organelle associated protein 2)
- glrx2 (glutaredoxin 2)
- isl1a (ISL LIM homeobox 1a)
- isl2a (ISL LIM homeobox 2a)
- kif1b (kinesin family member 1B)
- ldb1b (LIM domain binding 1b)
- sema3d (sema domain, immunoglobulin domain (Ig), short basic domain, secreted, (semaphorin) 3D)
- smn1 (survival of motor neuron 1, telomeric)
